Organism: Homo sapiens
Source: Probes & Drugs

Targets (10):
- MAPK1 (mitogen-activated protein kinase 1): biochemical pActivity 4.9
- KMT2A (lysine methyltransferase 2A): biochemical pActivity 5.15
- MTOR (mechanistic target of rapamycin kinase): cellular pActivity 4.63
- MAPT (microtubule associated protein tau): biochemical pActivity 5.0
- TSHR (thyroid stimulating hormone receptor): biochemical pActivity 4.8
- MEN1 (menin 1): biochemical pActivity 5.15
- TRPV1 (transient receptor potential cation channel subfamily V member 1): inhibitor; biochemical pActivity 7.8; cellular pActivity 6.93
- RORC (RAR related orphan receptor C): biochemical pActivity 4.75
- FTL (ferritin light chain): biochemical pActivity 5.0
- LEF: biochemical pActivity 5.4

Compound: AMG 9810
